Gene set: chloride transmembrane transporter activity (GO:0015108)
Species: Caenorhabditis elegans
Database: WormEnrichr library Coexpression Predicted GO Molecular Function 2018
Set type: genes predicted for the term from their co-expression with genes already linked to it

Genes (200):
unc-104, tom-1, lgc-38, odr-10, twk-17, cal-4, lgc-46, lgc-41, sem-4, gnrr-4, snt-3, tbc-16, zyx-1, unc-18, deg-3, egl-21, clip-1, shl-1, inx-1, sta-1, npr-4, pde-1, exp-2, ckr-2, npr-3,
unc-58, ser-4, snt-5, tbc-8, ubc-17, twk-7, unc-9, twnk-1, unc-77, twk-43, acr-19, abts-3, pde-4, trk-1, kcnl-3, pdfr-1, saeg-1, dat-1, flp-7, gbb-2, gar-3, flp-1, aex-6, gpcp-1, lgc-50,
snt-7, gpa-14, cest-19, F10E7.9, dop-2, ser-2, lgc-56, lgc-39, scd-2, npr-27, rab-37, flp-13, lgc-58, tax-6, gbb-1, gem-1, seb-3, nhr-6, npr-16, egl-19, ubc-21, mgl-2, avr-14, sad-1, C01C4.3,
klu-2, unc-103, cest-26, klu-1, cmk-1, cho-1, flp-9, unc-25, egl-36, sulp-1, tag-180, unc-14, tig-2, fbxl-1, gpa-7, aex-3, F21D12.3, aat-5, lgc-57, marc-5, egl-23, hif-1, pept-3, glc-3, mef-2,
ida-1, klp-4, ser-3, cha-1, unc-13, dyn-1, dop-5, egl-2, egl-47, lron-14, cdk-14, mec-2, mec-1, shw-1, nac-3, mec-4, H10E21.5, kvs-3, cka-2, cpna-4, ser-7, unc-47, shk-1, flp-11, dop-1,
cdkl-1, slo-2, arrd-17, rab-3, lgc-30, jun-1, unc-2, gpa-2, jnk-1, gar-2, trp-2, unc-36, ccb-1, dkf-2, gpa-3, unc-10, dop-3, daf-37, glr-5, syd-1, dlk-1, npr-18, cccp-1, unc-80, amt-3,
tpa-1, mod-1, eat-4, mgl-3, trp-1, lin-18, npr-28, snt-4, lev-1, M03C11.1, egl-3, hecw-1, tyra-3, avr-15, pitp-1, kin-29, che-7, cca-1, kvs-1, unc-7, pcdr-1, glc-4, unc-43, kcc-2, cat-1,
ptl-1, sbt-1, kcnl-1, gar-1, plc-1, unc-31, dgk-1, kcnl-2, F43C9.2, kcnl-4, flp-18, cpna-5, camt-1, unc-49, tmc-1, kin-2, odr-3, ckk-1, glr-3, pef-1, ncx-4, Y42A5A.1, snt-1, twk-29, flp-21
